Disease: Reticular Erythrokeratoderma
Species: Homo sapiens
Database: Rat Genome Database disease ontology annotations
Identifier: DOID:9006224
Synonyms: Aarau disease; congenital reticular ichthyosiform erythroderma; CRIE; ichthyosis variegata micropinnae, alopecia universalis, congenital ichthyosis, and ectropion; ichthyosis with confetti; IWC
Parent terms: is a autosomal recessive congenital ichthyosis
Evidence codes: IAGP association of genotype and phenotype

Genes annotated directly (2):
- KRT1 (keratin 1): IAGP from ClinVar PMID:25774499
- KRT10 (keratin 10): IAGP from ClinVar; IAGP from OMIM; IAGP from ClinVar PMID:25741868
